# TFCP2L1 (transcription factor CP2 like 1)

Organism: Homo sapiens
Source: ChEA3 tissue library, osteoblast
Content: genes co-expressed with the factor in samples of this tissue

Co-expressed genes (300):
DCAF8L1, RPS6KL1, ZNF519, ZNF675, KCNV1, ANTXRLP1, CTD-2311M21.2, TTC7B, OTX2, STK33, NAT8B, TDRD15, IGLC2, CCDC30, PNOC, PIK3C2G, SLC32A1, FEV, ZNF670-ZNF695, TMC2, MYORG, HTN1, PCBD2, IGFL4, ERBB3,
MPPED1, TRIM72, LILRB4, ZNF200, SLC29A4, CFTR, C4BPB, CCR8, HMGN1P12, FABP5P5, FCER1A, STK31, REL, ADGRF1, GALR1, AGO1, CNGA2, IGKV4-1, RP11-167P22.5, RP11-234B24.5, RP11-98L5.4, SLC25A1P3, TEX9, IGHG3, CAPS2,
GOLGA2P5, POTEC, IGLL1, DHRS2, TPH2, FBXO15, PRDM7, ZNF385C, GRHL2, RP11-451O13.1, KIAA2012, RDH16, NPAP1, UNC80, MYLK3, ZNF483, PLEKHD1, FGF13, NOPCHAP1, CYB5R4, ANKRD18A, FAM228B, ZNF611, AKR1B15, RP11-124L9.2,
OR14K1, NATP, RP11-492M19.3, RYR1, AMBN, FCRL5, CTCFL, RP11-719K4.7, IQCF3, MAPKAPK5, ABO, SYTL2, RGR, PDE6A, SEC14L6, GADL1, ATXN3, GAGE2E, ADGRV1, CSMD3, PLIN5, KLRD1, GULOP, RP11-234P3.4, AL023806.1,
TOGARAM2, RP11-188P8.3, PRRG4, MOB1A, RP11-346C16.6, UNC45B, MTCYBP15, TPH1, ZNF26, LRRC57, ABCC8, XRCC2, SLFN12L, RP11-169L17.3, CECR2, SLC25A39P1, CRLF3, SLC35E3, IAPP, GAGE2A, RPS6KA5, RP11-749H20.3, BEST3, CEP112, FRK,
INSL6, OPRD1, HYKK, PARD6B, ACSM2A, NDUFB9P1, ATP10B, DPYSL5, RP1-76C18.1, CCDC125, NWD1, HELB, PTPN5, ALOX12P2, KCNC1, RP11-379P1.4, AS3MT, RPAP2, ZNF445, TLX3, AC144838.2, OR4K3, OR5D3, RP11-261B23.2, RP11-361M10.4,
TRIM53BP, OLA1P3, CHP2, YBX1P7, FAM186A, FAM135B, IBA57, HMGB3P18, BCL6B, SNX29P2, RORC, RBFOX3, C2orf92, EPPIN, IGLV3-19, AC008072.1, ANXA13, NCKAP1L, HLA-DQA1, RP11-111M22.2, C10orf53, RP1-130L23.1, ATP9B, ABHD12B, IGLV11-55,
SLC6A2, KIR3DX1, ASB4, TAC4, ZNF429, EFCAB3, CFAP69, LRRC74B, CCDC122, TBC1D31, CXorf65, SIDT1, ZNF430, FER1L5, SCLT1, CCDC150, ST8SIA5, RP11-360O19.1, COX5BP3, RP11-526A4.1, RGSL1, MYH6, LST1, RP11-455G16.1, ITK,
HNRNPA1P54, GSTO2, YES1, MAGEB1, CACNA1S, ZNF850, RP11-1023L17.2, MUC5B, ZNF431, VIRMA, ANKRD36BP2, ARHGAP11B, HCAR1, AC018717.2, TMPRSS4, LCLAT1, RPL3L, ACOXL, RAB11FIP4, OVOS2P, CEP43, IGHVII-20-3, FAM153B, MGAT4C, CCL14,
USP8, CYP4F3, PTPN7, ADGRD2, PPP5D1P, FAM47E, MCF2L2, ZBP1, NEDD4, REDIC1, KLC3, IGSF6, APOL4, RP11-296L22.7, CFAP251, DNAH6, MRPS17P1, IGHA2, SLC16A10, DCDC1, OTUD4P1, ZNF19, DPY19L2P2, GBP4, SSX5,
CFAP221, RP11-221H10.1, LINC02898, DMP1, MRLN, TESPA1, FAM90A28P, WDPCP, ZFR2, GOT1L1, OR10G3, BTNL8, TRAPPC2, ERVW-1, FUT1, NCMAP, NOX5, MROH4P, SPEM1, SACK1F, ANKLE1, ASB3, SULT1C5P, MIPOL1, ATP5MGL,
SLC6A16, SPN, ADH4, NPBWR1, RP4-682E18.1, ZNF471, HTN3, TUBB4BP2, DUX4L35, SLC15A1, DIPK2B, FAM9C, CYP3A5, MEGF11, SFI1, SCNN1G, RP11-536C10.3, ASPA, TVP23A, CD6, SERPINA10, ITGAX, ZBTB8B, CDH7, MRE11
